Organism: Rattus norvegicus
Source: miEAA, miRWalk GO mature

microRNAs (1):
rno-miR-290

microRNA set: GO0006693 prostaglandin metabolic process
